# traversing start control point of mitotic cell cycle

Organism: Schizosaccharomyces pombe
Source: Gene Ontology annotations
Aspect: biological process
Evidence codes: IBA biological aspect of ancestor; IGI genetic interaction; IMP mutant phenotype

A cell cycle process by which a cell commits to entering S phase via a positive feedback mechanism between the regulation of transcription and G1 CDK activity.

Genes annotated directly (6):
- cig2 (G1/S-specific B-type cyclin Cig2): involved in, IGI with cdc2 PMID:9552380; IBA
- pas1 (cyclin Pas1): involved in, IGI with res1 PMID:10982385
- pef1 (cyclin-dependent protein kinase Pho85/PhoA-like Pef1): involved in, IGI with res1 PMID:10982385
- par1 (serine/threonine protein phosphatase PP2A regulatory subunit B-56 Par1): involved in, IMP (happens during mitotic G1 phase) PMID:32361273
- cdc13 (G2/M B-type cyclin Cdc13): involved in, IBA
- rum1 (CDK inhibitor Rum1): involved in, IMP (happens during mitotic G1 phase; happens during cellular response to nitrogen starvation) PMID:8121488

Identifier: GO:0007089
Parent terms: is a positive regulation of G1/S transition of mitotic cell cycle
